Gene set: Chromosome 16 trisomy
Species: Homo sapiens
Database: Enrichr library Rare Diseases GeneRIF ARCHS4 Predictions
Set type: genes associated with a disease
Resource: https://www.ncbi.nlm.nih.gov/gene/about-generif

Genes (200):
ABCA2, AC004381.6, AC138969.4, ACAP3, ADCY1, ADD1, ADGRB2, ADGRL1, AGAP1, ANK2, APBA1, ARHGAP33, ARHGAP35, ARID1A, ATN1, ATP1A3, ATP9A, ATXN7L3, B3GAT1, BAZ2A, BLTP1, BRSK1, BRSK2, BSN, CACNA1B,
CADM3, CALM3, CDKN1B, CELF3, CELSR3, CHD2, CHD3, CIC, CLIP3, CLSTN3, CRTC1, DDX17, DDX4, DLG4, DMRTB1, DOCK3, DUSP8, DYNLL2, ELAVL3, EP300, EP400, EPB41L1, EVL, FAM168A, GABBR1,
GATAD2B, GDI1, GNAO1, GNB1, HECTD4, HERC1, HERC5, HIPK2, HORMAD2, HOXD1, HPCAL4, HUWE1, INCA1, IQSEC1, JPH4, KAT6A, KCNC3, KCNJ9, KCNQ2, KCTD2, KDM2A, KDM4B, KIAA0513, KIF1A, KIF1B,
KIF21B, KIF3C, KMT2A, KMT2B, LDHAL6B, LENG8, LMTK3, MADD, MAJIN, MAP4K4, MAPK8IP1, MAPK8IP2, MAPK8IP3, MARF1, MCF2L, MECP2, MED13L, MEGF8, MGRN1, MLLT6, MPRIP, MSL1, MTCL2, MTSS2, MYCBP2,
MYO5A, NCAM1, NCOA1, NISCH, NLRP1, NPIPA1, NPTXR, NR2C2, NRXN2, NSG2, NUMA1, NYAP1, PAFAH1B1, PARP6, PDPK1, PDZD4, PEG3, PHF2, PHF8, PI4KA, PKD1, PKD1P1, PLCG1, PPP3R1, PRR12,
PRRC2B, PSD, PSD2, RAB11FIP4, RAB3A, RAB6B, RAD51AP2, RALGDS, RBM33, RELN, RERE, RIMS3, RNF113B, RP11-958N24.1, RP5-1187M17.10, RUNDC3A, SBF1, SCAMP5, SCN2A, SEPTIN3, SETD1B, SEZ6L2, SF1, SGSM2, SHCBP1L,
SIK3, SKI, SLC22A17, SLC25A31, SLC8A2, SMC1B, SMG1, SNAP91, SOCS7, SPATA22, SPO11, SPOCK2, SPTAN1, SPTBN1, SRCAP, SRCIN1, SRRM2, STAG3, STMN3, STX1B, STXBP1, SUGP2, SV2A, SYCE1, SYCP1,
SYN1, SYNGAP1, SYP, TCF20, TDRD9, TEX13D, THRA, TMEM151B, TMOD2, TNK2, TOPAZ1, TP53INP2, TTBK1, ULK1, USP24, VAMP2, WNK1, WNK2, YLPM1, ZCWPW1, ZMIZ1, ZNF592, ZNF609, ZNF853, ZSWIM8
